Organism: Rattus norvegicus
Source: Gene Ontology annotations
Aspect: biological process
Evidence codes: IMP mutant phenotype; ISO sequence orthology; ISS sequence or structural similarity

Genes annotated directly (2):
- Zp3 (zona pellucida glycoprotein 3): involved in, ISS; ISO
- Ptger4 (prostaglandin E receptor 4): involved in, IMP PMID:15944932

GO term: positive regulation of antral ovarian follicle growth
Any process that activates or increases the frequency, rate or extent of antral ovarian follicle growth.
Identifier: GO:2000388
Parent terms: is a positive regulation of developmental growth; is a positive regulation of reproductive process; is a regulation of antral ovarian follicle growth
Regulates: positively regulates antral ovarian follicle growth
